# fatty acyl-[ACP] hydrolase activity

Organism: Caenorhabditis elegans
Source: Gene Ontology annotations
Aspect: molecular function
Evidence codes: IEA electronic annotation

Catalysis of the reaction: a fatty acyl-[ACP] + H2O = a fatty acid + H+ + holo-[acyl-carrier protein].

Genes annotated directly (1):
- fasn-1 (Fatty acid synthase): enables, IEA

Identifier: GO:0016297
Synonyms: acyl-[acyl-carrier protein] hydrolase activity; acyl-[acyl-carrier-protein] hydrolase activity; acyl-ACP hydrolase activity; acyl-ACP thioesterase activity
Parent terms: is a thiolester hydrolase activity
